Organism: Homo sapiens
Source: miEAA, miRBase Seed family mature

microRNAs (2):
- hsa-miR-5691
- hsa-miR-6805-3p

microRNA set: UGCUCUG
